Organism: Danio rerio
Source: ZFIN single-gene phenotypes, by affected structure or process
Aspect: biological process

Genes whose perturbation gives this phenotype (1):
- fgf22 (fibroblast growth factor 22): (disrupted) WT + MO1-fgf22 ZDB-PUB-130710-39

Phenotype: roof plate formation
The formation of a single row of glia at the dorsal midline of the developing neural tube. This region provides inductive signals for the specification of neuronal cell types and of the specification of neural crest cells. The cells comprising the roof plate are the precursors to radial glial cells.
Identifier: GO:0021509
Parent terms: is a anatomical structure formation involved in morphogenesis; part of neural tube formation
